HOXA4 (homeobox A4)
Homo sapiens, ChEA3 tissue library, liver

Content: genes co-expressed with the factor in samples of this tissue

Co-expressed genes (300):
HOXA3, HOXA7, GPN1, DUXAP8, ZNF512, BRD3OS, KIZ, HOXA1, TMEM231, LINC03124, ZNF883, BMS1P22, RP11-55J15.2, BEND3P1, ARHGEF25, NKX6-2, SVIL2P, AC093724.2, C1QTNF9B, BMS1, RPL13AP7, ZFP90, MBLAC1, RP11-645C24.4, RP11-464D20.2,
PPP1R2, RP11-322E11.6, RAB40A, AC018804.6, SMURF2P1, PTCHD3P1, RPL13AP25, MED27, ATG101, SKOR1, MYLK4, AC243587.1, HMGN2P5, RP11-392E22.5, FKBP4, NOL10, RP11-551L14.8, AC098826.5, EEF1DP2, CHMP4A, PRIM2, PCBP2, DFFBP1, PCBP1, LA16C-60H5.7,
CATSPERZ, RIOX1, WASHC2FP, LIAT1, RP11-303G3.6, TSTD3P, CCDC86, POLR1H, OR7E126P, HNRNPCP2, SUGT1P1, RP11-236F9.2, MIPEPP3, DEFB109D, RP4-777O23.3, AC010091.1, RP11-574E24.3, RP11-266K4.1, DNAAF4, NCOR1P1, ENPP7P1, RP11-212P7.1, ZNF629, RP11-274B21.13, LRRC74BNL,
CTD-2666L21.1, AC092835.2, ULK4P1, NUP210P3, VPS11, FBP2, IDI2, CDIPTOSP, ZNRF2P2, RP11-795F19.5, SPDYE12, API5P2, GLUD1P3, RP11-77K12.5, ULK4P2, RP11-23J9.6, RP11-741G21.1, CCL27, AC005779.2, RP11-496H1.1, RPSAP41, PCBP2P1, RCN1, RPL23AP34, RP11-81A22.5,
RP11-407P15.1, SCAMP1, OR2C3, CTD-2547E10.6, AC130709.1, FAM86B3P, FADS2B, RP11-100G15.12, STRIP1, H3P4, ANKRD7, RP4-614O4.11, SCGB1A1, AC010642.2, AC023908.1, AC213203.1, PMM2, MED28P7, TEX12, ADAD2, RPS21P4, ZNF705EP, SPATA20P1, CCDC179, CTC-490E21.12,
PPP1R2P2, RP11-27I1.4, RP13-210D15.4, RP5-937E21.8, PSPC1P1, RP11-84A14.6, EXO5, RP11-402G3.3, RP11-119D9.4, DHX57, AC007228.8, AC092798.2, RP1-131F15.2, OR5AK2, HSD3BP5, PFN1P6, GAPDHS, RP11-508N22.9, ALX3, RP11-346J10.2, SPINK7, XX-FW81066F1.2, GS1-259H13.13, RP11-382B18.5, RP11-343C2.9,
SPTLC1P1, CENPBD1P, GET1P1, GPR79P, LA16C-306E5.2, ATE1OSP, AL365273.1, CD101, BMS1P7, FAM25A, RP11-1221G12.2, CENPN, AC007389.1, HCG22, OFD1P6Y, GCSHP3, RP11-403P17.5, IMPA1P1, FAM238A, ENPP7P4, CTD-2313N18.7, H3-7, ST3GAL1P1, TSSK2, RP11-343C2.7,
ZNF174, RP11-403I13.4, RP11-157L3.6, CLCA4, RP11-96L14.7, TRIM26BP, RP11-727A23.8, RP11-128B16.5, BLID, RP11-369J21.13, BMS1P21, RP11-214K3.25, BP-2171C21.2, ST13P5, RP11-697N18.3, HMGB3P20, ZP3RP, RP11-307N16.6, RP11-434D12.1, AC004840.8, SLC6A21P, ZNF705A, RP11-143H17.1, RP11-467J12.4, HSFY2,
MYH2, CFAP99, YTHDF3, RP11-848P1.9, C16orf46, RAET1G, IGKJ2, CALML3, HNRNPA1P7, PFN1P3, CLDN34, GLUD1P6, OR5BT1P, OR2A1, AC009120.3, RP11-69H7.2, RP11-403I13.9, AC000095.12, RP11-342A23.1, RP3-465N24.5, DEFB109A, MUC22, ASB15, MRPL35P3, RP11-475I24.9,
CTDNEP1, RP11-104G3.2, HOXA6, HMGN2P20, ADRB3, RP11-723O4.3, CCPG1, RP11-15B24.3, LMAN1L, NSFL1C, ADAM20P1, BMS1P3, TCTN2, AC010547.9, RP11-727A23.1, HNRNPA1P62, NOL12, RP11-123K3.4, CTD-2207L17.1, RP11-23J9.7, ABC14-864958H18.2, AC073135.8, CICP6, TSSK1B, PSMB3P2,
RP11-330M2.4, RP11-134G8.6, CH17-478G19.2, KRT78, FAM91A3P, RP11-834C11.7, NUS1P2, RP11-141C7.5, PGBD4P3, RP5-1065J22.4, ETDB, RP11-848G14.2, MANEAL, PSMD7, CLCP1, FAM90A26, AGAP14P, SERGEF, WASHC2EP, IFT38, BEND3P3, AC018735.1, RP11-113D6.10, OR5AK1P, RP11-702H23.2,
SRP54-AS1, ANTXRLP1, RAB28P5, RP11-505K9.4, SNX18P26, CD99P1, RP11-756A22.7, RP11-1281K21.2, PAX9, SAA2-SAA4, RP11-553K23.2, FXYD6-FXYD2, OR6M2P, CTD-2285G11.1, PPP1R2B, RNF2P1, LRRC77P, TRIOBP, CHRNB2, GLUD1P2, CSNK2A3, MT1CP, RP5-1173I20.1, DPPA2P3, AP002884.2
